Drosophila varians: curated Gene Ontology annotations
Source: UniProt-GOA
Evidence codes: ISS sequence or structural similarity

alpha-amylase activity (molecular function, GO:0004556)
- Amyrel (Alpha-amylase-related protein): enables, ISS
